GO term: lateral inhibition
Species: Sus scrofa
Database: Gene Ontology annotations
Description: Signaling between cells of equivalent developmental potential that results in these cells adopting different developmental fates. An example is the suppression by cells with a particular fate of the adoption of the same fate by surrounding cells.
Identifier: GO:0046331
Parent terms: is a cell-cell signaling involved in cell fate commitment
Aspect: biological process
Evidence codes: IEA electronic annotation

Genes annotated directly (3):
- DLL4 (delta like canonical Notch ligand 4): involved in, IEA
- DLL1 (delta like canonical Notch ligand 1): involved in, IEA
- TM2D3 (TM2 domain containing 3): involved in, IEA
